microRNA set: Chmp7
Species: Mus musculus
Database: miEAA, miRTarBase mature

microRNAs (1):
- mmu-miR-362-5p
